ZNF219 (zinc finger protein 219)
Homo sapiens, ChEA3 tissue library, adipose

Content: genes co-expressed with the factor in samples of this tissue

Co-expressed genes (300):
PRR5, CC2D1A, ITPK1, CASKIN2, ARHGEF10L, ZER1, RNASEH2C, RGL3, SEMA6C, JUND, BAIAP3, CIC, PALM, INO80B, DGKQ, ZNF358, BACC1, DRG2, CFD, RNASE10, FAM131A, LIPE, LRP3, INF2, SLC2A4RG,
SOD3, RNPEPL1, H1-10, C11orf71, PLEKHM2, PNPLA2, LTC4S, TMEM179B, BOLA3, TMEM185A, CLEC3B, RGN, RP11-408P14.1, AC013474.4, OTUB1, TMEM259, RNF208, MAP1LC3B2, RAB11B, SLC25A21, PPARD, SPSB3, MPLKIP, KIF26A, TBXA2R,
NOXA1, AFG2B, VWA5B1, ZNF763, LYL1, ABHD17A, GAS2L1, PACS2, NT5C3B, GTF2IP7, NHERF2, KANK3, SRGAP2D, AGPAT2, CST3, TSLIG3C, ZNF423, SCML4, TRPM6, GLI4, COL18A1, PNPLA6, ZDHHC8, MAP3K11, ADM5,
ZBTB7B, TSPAN4, SOX18, VWA1, DZIP1L, ZNF16, TLE2, TRIM8, SYCE1L, NPEPL1, CRIP2, C1QTNF4, RCN1P2, BCAM, LRP5, CLDN5, MTATP8P2, TRIM68, SSBP4, RP11-77H9.1, ZIK1, BIN1, LZTS2, SIGIRR, ZNF865,
TRIM47, TNK2, PLAC9, EGFL7, GIMAP1-GIMAP5, AKT2, CTBP1, CPLX1, LTBP4, IL23A, MALSU1, HSPB2-C11orf52, GPX1, DECR2, ACBD4, TNFRSF18, COQ10A, JAG2, AFG3L1P, ARHGEF40, SF3A2, CROCC, USF2, NPDC1, MED16,
DGKZ, RHOT2, IQCN, UNC93B1, PNMA8B, KIFC2, TMEM175, PPP1R12C, INPP5E, ANKS4B, CPTP, EZH2, UCKL1, TLE5, FGD3, ABCA2, ARRDC1, RFNG, LOC440461, MAP3K10, DDAH2, CAMK2G, PIM3, LRFN4, FAM3A,
SLC25A18, DPP7, MTA1, REPIN1, GET4, ALDH16A1, SHANK3, ZFTRAF1, GRIA4, PARP10, VEGFB, DAB2IP, TESK1, C1orf159, CYB5R3, POLR2E, TYMP, EXD3, AVPR2, EML3, HDAC10, SLC38A10, GSDMD, ADH1C, CYGB,
BOK, FCGRT, PIGQ, MRPL41, HMG20B, UBXN6, AVP, PLEKHF1, GTPBP6, RBM42, YPEL3, ZNF768, CCDC124, SAP25, C16orf86, CITED4, MIB2, ADAP2, SDR39U1, TOLLIP, CHADL, MUM1, RXRA, IRX2-DT, CIMAP1B,
ASPNAT, SYNGR2, WFS1, ATP5F1D, STK40, TNFRSF14, HAPLN2, SUN2, RASIP1, PPP1R16B, CLCN7, TINAGL1, PPP1R16A, BAHCC1, ZMIZ2, SH3GLB2, MXD4, TBC1D17, DUS1L, SLC2A8, C2CD4C, PISD, BTBD2, PLEKHG5, RP11-53M11.5,
RARRES2, SEMA3B, REXO1, ULK1, PRR14, RGS11, GIPC1, LRRN3, MARCHF2, MMP28, IDUA, FBXW5, LZTR1, NME3, ARL8A, WIZ, GPX4, NR1H2, TMC6, RABL6, TFEB, ADRA2A, TELO2, CEP170B, BAD,
PTP4A3, POLR2L, GRAMD4, TP53I13, ZNF524, TNFSF12, CDK2AP2, LMF2, FRS3, FAAP20, SIN3B, MAP1LC3A, ARHGAP4, IGSF8, ADIRF, ZNF467, PPDPF, ASCL2, FADS3, UBE3B, FLYWCH1, CSPG4, MED15, SLC75A1, GNPTG,
DGAT1, SCNN1D, FBRSL1, MRPL49, TMEM204, CCDC106, CIMAP1D, MADCAM1, CEBPA, EGLN2, EHD2, FKBP8, CDKN1C, STRN4, RALY, TMUB1, GAK, FZD5, RRAS, EMC4, CYBA, ARL2, SLC12A7, BRF1, PRSS36
